Organism: Mus musculus
Source: miEAA, GO Annotations indirect mature

microRNAs (78):
mmu-let-7d-5p mmu-miR-106a-5p mmu-miR-1195 mmu-miR-124-3p mmu-miR-126a-3p mmu-miR-128-3p mmu-miR-129-5p mmu-miR-136-5p mmu-miR-139-5p mmu-miR-142a-5p mmu-miR-146a-3p mmu-miR-146a-5p mmu-miR-146b-5p mmu-miR-149-5p mmu-miR-150-5p mmu-miR-15a-5p mmu-miR-16-5p mmu-miR-17-3p mmu-miR-17-5p mmu-miR-193b-3p mmu-miR-1960 mmu-miR-1962 mmu-miR-1a-3p mmu-miR-206-3p mmu-miR-20a-5p
mmu-miR-20b-5p mmu-miR-210-5p mmu-miR-22-3p mmu-miR-221-3p mmu-miR-222-3p mmu-miR-290a-5p mmu-miR-292a-5p mmu-miR-29b-3p mmu-miR-301b-3p mmu-miR-3082-5p mmu-miR-3089-5p mmu-miR-30a-5p mmu-miR-30d-5p mmu-miR-30e-5p mmu-miR-324-3p mmu-miR-329-3p mmu-miR-335-3p mmu-miR-335-5p mmu-miR-340-5p mmu-miR-344g-3p mmu-miR-3470a mmu-miR-34a-3p mmu-miR-34a-5p mmu-miR-34b-5p mmu-miR-34c-5p
mmu-miR-362-3p mmu-miR-380-3p mmu-miR-381-3p mmu-miR-452-5p mmu-miR-466d-5p mmu-miR-466f mmu-miR-466f-3p mmu-miR-466i-3p mmu-miR-466i-5p mmu-miR-466k mmu-miR-466l-5p mmu-miR-466m-3p mmu-miR-466o-3p mmu-miR-485-5p mmu-miR-495-3p mmu-miR-499-5p mmu-miR-5101 mmu-miR-539-3p mmu-miR-539-5p mmu-miR-665-3p mmu-miR-692 mmu-miR-758-3p mmu-miR-759 mmu-miR-760-3p mmu-miR-804
mmu-miR-879-5p mmu-miR-9-5p mmu-miR-93-5p

microRNA set: negative regulation of programmed cell death (GO:0043069)
